Organism: Danio rerio
Source: Gene Ontology annotations
Aspect: biological process
Further genes annotated only to more specific terms: 486
Evidence codes: IBA biological aspect of ancestor; IEA electronic annotation; IGI genetic interaction; IMP mutant phenotype; ISS sequence or structural similarity

Genes annotated directly (6):
- lama5 (laminin subunit alpha 5): acts upstream of or within, IMP PMID:17919534
- cplane2 (ciliogenesis and planar polarity effector 2): involved in, ISS
- lamtor3 (late endosomal/lysosomal adaptor, MAPK and MTOR activator 3): involved in, ISS
- wnt11f2 (wnt 11, family member 2): acts upstream of or within, IGI with fzd7a PMID:17130287
- atp6ap1b (ATPase H+ transporting accessory protein 1b): acts upstream of or within, IMP PMID:26254189
- lamtor2 (late endosomal/lysosomal adaptor, MAPK and MTOR activator 2): involved in, ISS

Genes annotated directly: involved in, IBA (29):
- akap10 (A-kinase anchoring protein 10)
- akap11 (A-kinase anchoring protein 11)
- amn (amnion associated transmembrane protein)
- heatr5a (HEAT repeat containing 5a)
- heatr5b (HEAT repeat containing 5B)
- odr4
- pard3ba (par-3 family cell polarity regulator beta a)
- pard3bb (par-3 family cell polarity regulator beta b)
- septin12 (septin 12)
- septin15 (septin 15)
- septin2 (septin 2)
- septin3 (septin 3)
- septin5b (septin 5b)
- septin6 (septin 6)
- septin8a (septin 8a)
- septin8b (septin 8b)
- septin9b (septin 9b)
- si:ch211-282j17.13 (si:ch211-282j17.13)
- si:ch211-285c6.1 (si:ch211-285c6.1)
- si:ch73-170d6.2 (si:ch73-170d6.2)
- si:dkey-171c9.3 (si:dkey-171c9.3)
- si:dkey-88n24.11 (si:dkey-88n24.11)
- stk11ip (serine/threonine kinase 11 interacting protein)
- ywhaba (tyrosine 3-monooxygenase/tryptophan 5-monooxygenase activation protein, beta polypeptide a)
- ywhabb (tyrosine 3-monooxygenase/tryptophan 5-monooxygenase activation protein, beta polypeptide b)
- ywhag1 (3-monooxygenase/tryptophan 5-monooxygenase activation protein, gamma polypeptide 1)
- ywhag2 (3-monooxygenase/tryptophan 5-monooxygenase activation protein, gamma polypeptide 2)
- ywhaz (tyrosine 3-monooxygenase/tryptophan 5-monooxygenase activation protein, zeta polypeptide)
- zgc:63587 (zgc:63587)

Genes annotated directly: involved in, IEA (7):
- pals1a (protein associated with LIN7 1, MAGUK p55 family member a)
- arfip2b (ARF interacting protein 2b)
- c2cd5 (C2 calcium dependent domain containing 5)
- ift122 (intraflagellar transport 122 homolog (Chlamydomonas))
- arfip1 (ARF interacting protein 1)
- sec16a (SEC16 homolog A, endoplasmic reticulum export factor)
- arfip2a (ARF interacting protein 2a)

GO term: intracellular protein localization
Any process in which a protein is transported to, or maintained in, a specific location.
Identifier: GO:0008104
Synonyms: cellular protein localisation; cellular protein localization; protein localisation
Parent terms: is a macromolecule localization
Child terms with annotated genes: intracellular protein transport (208); protein transport (295); protein import into peroxisome matrix, docking (2); protein localization to organelle (185); protein localization to cell surface (8); protein localization to phagophore assembly site (7); apical protein localization (8); maintenance of protein location (5); protein insertion into membrane (24); protein localization to membrane (81); protein localization to cell junction (29); protein localization to cell leading edge (1); protein localization to perinuclear region of cytoplasm (1); protein localization to cell periphery (57)
